PMC5604037 F6
Homo sapiens, Enrichr library PFOCR Pathways 2023

Study: PMC5604037
Set type: genes read from a pathway figure of a published paper
Resource: https://pfocr.wikipathways.org/

Genes (24):
MTR PAICS DHODH OMP PIGQ ATIC PRPS2 PFKM GMPS DHFR LDHB PFAS TYMS RPIA CAD ADSS2 MTHFR MME GPI PPAT ADSS1 GART ADSL MTHFD2
